RASSF9 (Homo sapiens): relations recorded in curated interaction databases

RASSF9 interacts with A2ML1 (IntAct/BioGRID) [PMID 24366813]; AZGP1 (IntAct/BioGRID) [PMID 24366813]; CCDC85B (IntAct/BioGRID) [PMID 24366813]; CCDC85C (IntAct/BioGRID) [PMID 24366813]; CSNK2B (IntAct/BioGRID) [PMID 24366813]; CSTA (IntAct/BioGRID) [PMID 24366813]; CTSD (IntAct/BioGRID) [PMID 24366813]; DDB1 (IntAct/BioGRID) [PMID 24366813]; DVL1 (IntAct/BioGRID) [PMID 24366813]; DVL2 (IntAct/BioGRID) [PMID 24366813]; DVL3 (IntAct/BioGRID) [PMID 24366813]; G3BP1 (IntAct/BioGRID) [PMID 24366813]; GGCT (IntAct/BioGRID) [PMID 24366813]; HSPB1 (IntAct/BioGRID) [PMID 25277244]; KCMF1 (IntAct/BioGRID) [PMID 24366813]; NXF1 (BioGRID) [PMID 22658674]; PAM (BioGRID/HPRD) [PMID 9837933]; PARD3 (IntAct/BioGRID) [PMID 24366813]; PCBP1 (IntAct/BioGRID) [PMID 24366813]; PKHD1 (BioGRID) [PMID 24366813]; PPP1CA (IntAct/BioGRID) [PMID 24366813]; PPP1CB (IntAct/BioGRID) [PMID 24366813]; PPP1CC (IntAct/BioGRID) [PMID 24366813]; PPP1R13B (IntAct/BioGRID) [PMID 24366813]; PRICKLE3 (IntAct/BioGRID) [PMID 24366813].
RASSF9 interacts with PRKN (BioGRID) [PMID 35256949]; PTOV1 (IntAct/BioGRID) [PMID 24366813]; RASSF7 (IntAct/BioGRID) [PMID 24366813]; RBBP4 (IntAct/BioGRID) [PMID 24366813]; S100A7 (IntAct/BioGRID) [PMID 24366813]; SAPCD2 (IntAct/BioGRID) [PMID 24366813]; SERPINB3 (IntAct/BioGRID) [PMID 24366813]; SERPINB4 (IntAct/BioGRID) [PMID 24366813]; SHMT2 (BioGRID) [PMID 22658674]; SPRR2E (IntAct/BioGRID) [PMID 24366813]; TCOF1 (IntAct/BioGRID) [PMID 24366813]; TP53BP2 (IntAct/BioGRID) [PMID 24366813]; VANGL1 (IntAct/BioGRID) [PMID 24366813]; XPO1 (BioGRID) [PMID 26673895].